Organism: Homo sapiens
Source: Harmonizome dataset TargetScan Predicted Conserved microRNA Targets
Set type: microRNA
Association: target gene-microRNA associations predicted using conserved miRNA seed sequences
Measurement: association by computational motif search

Genes (18):
ZNF747, SHANK3, SHF, MYO1C, ISOC2, SRSF2, SLC2A1, BAZ2A, AGAP3, TLX3, CUX1, CNTFR, SPI1, PPFIA3, MEX3A, DLGAP3, FOXP4, CTC1

Set: hsa-miR-4745-3p
Link: http://www.targetscan.org/cgi-bin/targetscan/vert_70/targetscan.cgi?mirg=hsa-miR-4745-3p
